Organism: Nakaseomyces glabratus CBS 138
Source: Gene Ontology annotations
Aspect: biological process
Evidence codes: IEA electronic annotation

Genes annotated directly (1):
- CAGL0J01980g: acts upstream of or within, IEA

GO term: DNA strand displacement
The rejection of the broken 3' single-strand DNA molecule that formed heteroduplex DNA with its complement in an intact duplex DNA. The Watson-Crick base pairing in the original duplex is restored. The rejected 3' single-strand DNA molecule reanneals with its original complement to reform two intact duplex molecules.
Identifier: GO:0000732
Synonyms: strand displacement
Parent terms: is a DNA metabolic process; part of DNA recombination
Child terms with annotated genes: meiotic strand displacement (1)
